# glucose

Organism: Homo sapiens
Source: Harmonizome dataset GeneRIF Biological Term Annotations
Set type: biological term
Association: gene-biological term associations from literature-supported statements describing functions of genes
Measurement: association by literature curation

An aldohexose used as a source of energy and metabolic intermediate. (Chemical Entities of Biological Interest Ontology, CHEBI_17234)

Genes (775):
KLF11, GAD2, SLC2A1, SLC7A3, PPARGC1A, DEFB1, GPR119, MDH1, FGF23, DRD5, LGALS1, CLOCK, RTN2, SELENOS, HECTD4, TNS1, GIPR, KITLG, AOC3, HPX, ITGB1, DCN, IL10, GBA3, FOXO1,
NOX4, SI, DAXX, ABCG1, OAS1, FGF19, PARP1, ANGPTL3, GH1, DIO3, DUSP12, CD59, PFKFB4, MAPK8IP1, TKTL1, CHIT1, LRP5, ZFYVE9, PRMT1, CETP, PDGFB, APOE, LPL, CRNDE, PPARG,
PARD6A, EZR, TTBK2, ITLN1, MEF2A, HNF1B, SHBG, GLS, ARB2A, ACADS, G6PD, DDR1, CNDP1, DRD4, PKM, PDGFA, UGT2B15, CPD, BCL2L1, RESP18, FADS2, ABCB4, MAPT, CNTFR, PRKCD,
NFE2L2, ADIPOR2, NR4A1, PFKFB3, TARDBP, SSTR2, YES1, MIR34A, PLCG1, GCLC, CRAT, SLC5A2, HSPB2, MPO, CYBB, DGKQ, SLC2A2, TBC1D1, MET, RPS6KA1, KDM8, HOXA9, AVPR1A, IGF1, APLN,
GLP1R, G6PC3, BCHE, MTOR, C2CD2L, KSR2, PPARGC1B, PTPN1, ENTPD1, ADRB3, MIR33B, BRAF, PPP1R3B, BNIP3, MC3R, STAT1, TGM2, GGT1, AKT1, GNB3, TGFB3, MEN1, LIPE, NR1I2, MT-TL1,
HERPUD1, IFI16, HMOX1, FCER1A, ATL1, PDGFRB, DYT7, PRL, SERPINA12, SIRT4, MC4R, CD36, PTH, HCRT, MEP1A, POMC, MCAM, MYL2, FOXC2, DCD, ENPP2, JUN, PRKAA1, F2RL3, FGF2,
APOC1, HNF1A, IRS1, OSBPL11, IL6ST, TOR1A, EPO, PYY, EGR1, AQP3, HBA1, CHEK1, SERPINF1, APOD, THAP1, AGL, IGFBP2, NFKB1, HIF1A, GYS1, HSP90AA1, KLK1, HDAC1, MIF, INSIG2,
MGAT4A, PCK2, SLC25A12, CRY1, CGA, MIR486-2, PASK, CASP3, RICTOR, SLC5A1, HSD11B2, RORA, CYBA, SIRT1, SRA1, SERPINE1, CRTC2, SLC2A10, IL6R, WNK1, USF2, STAT3, PROM1, PGD, FXN,
IGFBP3, CS, MAPK8IP3, COL3A1, CTSL, FNDC5, PAX4, TFE3, RETN, SLC39A14, LRP6, GPBAR1, CX3CR1, BCL2L11, LOX, MCL1, TRPM6, STX1A, PRKCI, KRT18, RBP4, HIPK2, MYC, APOC3, MEDAG,
MAP4K4, SLC2A9, DDR2, BMP2, MAPK12, MAP3K5, TCF7L2, SREBF1, PIK3CB, PREX2, GHR, SELENOP, DEK, SLC2A11, WDTC1, MAPK14, SFRP4, PPY, FTO, KCNQ1, TNMD, FSTL3, TP53, IFIH1, PPP2CA,
KLF15, RRAD, CMA1, ATF4, CDKAL1, AGER, CANX, CYCS, GAS6, PDIA2, MIR486-1, RB1, NAMPT, RAPGEF4, NR1H4, GYG2, PLCB3, GAL, SLC16A1, AGT, PRKD3, NEUROD1, CLU, CDKN2A, CFH,
PCSK9, WWP1, TRPC6, FABP2, CHRNA7, NFKBIA, RHOA, OGT, DPP4, AQP7, ADIPOQ, PTGS1, TEAD4, ANXA1, MTMR9, NR1H3, LGALS3, MIR125B1, MMP2, LEKR1, CASQ1, CDK5R1, WFS1, AHSG, PRKAG2,
DEFA1, GIPC1, SLC2A12, MTM1, TAS2R9, TNF, STEAP4, PLA2G7, MIR223, TFRC, KDR, SELE, PRKCZ, LPIN1, SLC47A1, PDP1, PTPRVP, HLA-DQA1, NEU3, TERT, PTGS2, GGT2P, HPCA, PLAT, AXL,
KANK1, GCH1, CYP2J2, RUNX2, CCN2, MIR93, LDHA, ALDH2, SOD1, PSEN2, PFKFB2, MYCBP, TLR2, COL1A1, ECD, PON1, PDX1, KCNK3, TF, GRB10, MGAT5, HAMP, RPS6KB1, CPE, CTNNB1,
CCND2, CFLAR, THBD, INS, PDHX, CAPN10, NPPB, MAFA, PRKAB1, SOCS3, TIMP2, EPAS1, NLRP3, NR1H2, NUAK2, CRY2, VHL, BDNF, ADCY8, MEF2D, AGRP, GPT2, HTR2C, ABL1, AKR1B1,
CAV1, MTNR1B, AVP, CREB1, NCOA5, C3, LEPR, SLC39A6, SELENOT, PTEN, CSF2, ENHO, UCP2, FAM3B, IL18, ADRB2, PEA15, SGK1, PTPRA, SLC2A3, PDIA3, NUP214, TFAP2B, TNFRSF1A, PIK3C3,
IFNLR1, NRIP1, MAPK1, GALM, SLU7, SCX, LCN2, CEBPA, CD1D, APOB, PKLR, GIP, PTHLH, PAX6, CHGA, DLG2, FAAH, SESN3, HKDC1, SLC6A4, PIK3CA, SFTPA1, FOXA2, TLR4, BTRC,
NPY, PAK1, IRS2, SPP1, AMPD2, LETM1, MAPK9, FAS, GHRL, UGGT1, SLC2A8, PID1, F5, UTS2, GYG1, SRI, PLAUR, MMP13, ACE, ZBED3, YY1, ADIPOR1, EIF2AK4, HSPA5, HSPA1B,
TBC1D4, EDN1, MIR145, AHR, PLEKHG4, MDM2, GM2A, CHUK, H2BC21, ACSS2, ARHGEF11, ABCG8, TMBIM6, UBE2E2, AR, INSR, ITGB2, BDKRB2, STX4, PLIN2, AGTR1, TFAP2A, CXCL8, ADCY5, FADS1,
MIR26A2, NOS3, GCKR, SMG1, PGR, IGFBP1, BCR, ATM, ARAP1, ABCC8, YWHAB, MIR143, RCAN1, GDI1, AKT2, PMAIP1, GCNT1, MIR1207, MC2R, LIPC, TNFSF12, TXNIP, XDH, ITGAM, BPI,
PRKAA2, SLC29A2, EGF, EEA1, HNF4A, BRS3, DGKE, CD14, SORD, TGFB1, SDC4, ABCB1, HHEX, CTF1, GH2, NPC1L1, ADRA2A, AK1, EIF4A2, MLXIPL, CD44, RELA, KRT8, RAB8A, INHBA,
LEP, HK2, EGFR, TRIB3, MLXIP, IGF2, PRKCB, HSPA7, NPPA, GJB2, HGF, OLR1, KLF6, CYP2E1, TMEM18, NR3C2, VCAM1, NR3C1, FAM3A, ANGPTL4, GCG, MAP2K4, GOT1, ADH1B, MTTP,
HSPB1, PRKDC, MMP9, CALD1, GSK3A, SAA1, CCNL1, ATP5PO, CDKN2B, SLC6A6, PGF, OGG1, SH2B1, HPSE, APOA2, ARNT, PRODH, SENP2, MLX, FBN3, NCR3, GLIS3, ESR1, CAT, DBH,
CDK5, VWF, GOT2, MSTN, NUCB2, PANK4, SELP, RAC1, PLIN1, EGLN3, AHI1, C1QTNF3, DGUOK, FABP4, TNFRSF1B, ILK, MIR125B2, ABCA1, SORT1, SCARB1, HMOX2, ITGA1, GPI, MIR26A1, PDK4,
IL1B, PRLR, CX3CL1, GCK, OPRM1, C1QL3, TNFSF10, CHI3L1, PDK1, SLC5A4, KL, KCNE3, ADA, VPS13C, CTSS, SCG5, KCNH2, SDC1, SLC3A2, GPT, ME1, G6PC1, NR1D1, XBP1, CALCA,
GPC1, FGF21, CYP7A1, TRPV4, H6PD, NEUROG3, IKBKB, SCD, STK25, APOM, PZP2P, ICAM1, DDT, MFGE8, CRP, TNFRSF11B, PNPLA3, BACE2, IL6, KCNJ11, HES1, CIDEA, PCSK1, CALR, TRAF4,
GJA1, CCND1, SPARC, MLYCD, FOXP3, BCL2, F7, PFKL, IDH1, AKT3, SOD2, LMNA, PGM1, CYP2C9, ADPGK, SLC22A1, MFN2, CA9, SOCS1, GNRH1, HK1, BSG, PLAGL1, BBC3, CDKN2B-AS1,
HFE, PTPN2, FN1, HYOU1, ATF6, TNDM, GRB2, PVT1, PIK3CG, MMP1, FBP1, PRKAG3, VEGFA, RYR1, PSEN1, USF1, SLC12A3, ERBB2, HSD11B1, LECT2, GRN, GPX1, ADCYAP1, MAPK3, ECE1,
STK11, ENPP1, IL7, AIF1, DGAT1, PER3, SIRT6, APOA4, NOD1, NOS2, ATF3, PDGFRA, APOA5, HRAS, KRAS, ABCB11, COMT, SLC4A2, MAPK8, CCR2, ALB, GDF15, RARRES2, SCNN1A, MTDH,
PPARD, XRCC5, THBS1, UCP1, ACP1, CFB, ANGPT2, HMGA1, FLT1, HLA-DQB1, CBL, BBS12, CPPED1, HDAC5, RYR2, IL4, SLC39A10, PPARA, SLC2A4, CNR1, NPAS3, INPPL1, CXCR4, IGF1R, HMGB1,
SHC1, GSK3B, NRF1, NR5A2, SP1, PTGER3, EIF2S1, CCL2, PRKACA, SOCS7, BGLAP, IAPP, LGALS2, CD207, GPC3, ATP2A2, JAK2, EXOC4, KCNA3, FGFR4, STMN1, ADM, INSIG1, G6PC2, CASR
